# capg-1 (Condensin complex subunit capg-1)

Organism: Caenorhabditis elegans
Source: GTRD 18.06
Method: at least one ChIP-seq meta-cluster of the factor in the promoter, -1000 to +100 bp from the transcription start site

Bound genes (434):
21ur-13356, 21ur-13424, 21ur-14519, 21ur-14806, 21ur-15445, 2L52.2, aak-2, aat-3, abl-1, acl-12, acr-9, act-4, adm-2, ain-1, akt-2, alg-1, alg-5, apa-2, aps-2, asp-4, atf-4, atf-6, attf-5, B0365.10, BE10.3,
BE10.5, bet-2, bra-1, C02B4.3, C02B4.8, C02B4.t1, C02B4.t2, C02B8.6, C03A3.1, C03A3.2, C03A3.7, C03F11.4, C03F11.t1, C04A11.t1, C04E7.7, C04E7.t1, C05A9.5, C05E11.9, C06G1.t1, C07A12.19, C14A11.9, C14F11.14, C14F5.10, C14F5.11, C15H9.4,
C17G1.9, C18A11.13, C18A11.t1, C18A11.t2, C18B12.14, C18B12.4, C18B12.9, C18B2.4, C24H10.2, C25A11.2, C25F6.10, C25F6.12, C25F6.15, C25F6.20, C26C6.12, C27C12.1, C27C12.4, C28G1.2, C28G1.8, C28G1.9, C28G1.t1, C29F7.t2, C30E1.9, C31G12.10, C31G12.11,
C31G12.16, C31G12.6, C31G12.8, C33A11.2, C33G3.12, C33G3.t2, C34D10.1, C34F6.15, C36B7.6, C36E6.2, C37A2.t1, C40C9.3, C40H5.13, C40H5.t1, C41G11.18, C41G11.20, C42D8.14, C42D8.19, C42D8.t1, C46C11.5, C47D2.4, C47D2.5, C49F8.10, C52B9.16, C52B9.4,
C53B7.8, C54D1.9, cal-5, cdk-11.2, cdk-4, cebp-1, ceh-39, ceh-40, cnnm-2, coel-1, D1005.10, D1005.4, dhhc-10, dhhc-14, dhhc-9, dhs-25, DL2.1, DL2.2, dnj-14, dnj-7, dpy-23, drap-1, E04F6.6, eat-6, eef-1A.2,
egl-13, enri-2, eor-2, epg-7, epn-1, F02D10.11, F02D10.12, F02D10.14, F02D10.t2, F08B12.7, F08F1.15, F08F1.20, F09A5.11, F09C8.2, F09C8.4, F11A1.t2, F11C1.1, F11C7.9, F11D5.29, F11D5.35, F11D5.8, F13C5.2, F13D11.14, F15G9.8, F15G9.t1,
F15G9.t2, F16B12.6, F17A2.13, F17E5.2, F17E5.4, F17H10.8, F17H10.t1, F18H3.1, F19C6.11, F19C6.2, F20D1.13, F20D1.15, F20D1.3, F22F1.6, F22F1.9, F22F1.t6, F23A7.t1, F28B4.8, F28H6.4, F28H6.7, F28H6.9, F28H6.t1, F29F11.15, F29F11.21, F29F11.7,
F34H10.7, F38E9.8, F38G1.t2, F40F9.14, F40F9.15, F41C6.11, F41C6.13, F41D9.t3, F42D1.t1, F46G11.19, F46G11.t1, F46G11.t2, F46H5.2, F46H5.3, F46H6.8, F47B10.11, F47B7.11, F48B9.8, F48F7.6, F52B10.8, F52B10.9, F52D10.12, F52D10.7, F52H2.10, F52H2.11,
F52H2.14, F52H2.t2, F53B3.10, F53B3.12, F54E4.3, F54E4.5, F55G7.1, F56C3.t1, F57C7.12, F57C7.7, F57C7.8, F59F3.10, F59F5.9, fah-1, fbxb-58, flp-12, flwr-1, ftt-2, gakh-1, gap-2, git-1, glit-1, grk-1, gsa-1, hil-3,
his-24, his-67, his-68, hrpa-2, hsp-3, idhb-1, ile-2, ins-39, inx-2, inx-3, K01A12.9, K01A12.t2, K01A12.t4, K01A12.t5, K02H8.4, K05B2.2, K07E3.1, K07E3.2, K08A8.4, K08A8.5, K08A8.9, K09E9.4, K09E9.9, kin-29, klp-13,
lam-2, lbp-1, lgl-1, lin-15B, linc-22, linc-48, lmp-1, lpr-3, M02F4.t1, M02F4.t2, M163.1, M163.17, M163.19, M163.t1, M60.6, M79.11, M79.14, M79.5, M79.9, mam-1, mboa-7, mct-6, mdl-1, mek-1, memb-1,
mgrn-1, mir-229, mir-52, mir-54, mir-55, mir-56, mir-62, mir-64, mir-65, mir-66, mir-73, mir-74, mlc-1, mrpr-1, mtm-5, myrf-2, nfya-1, nhr-255, nhr-32, nhr-48, nhx-5, nipi-3, nrde-3, nspc-17, nucb-1,
pab-2, pbrm-1, pcrg-1, pdi-2, peb-1, pek-1, pfn-2, pha-2, phf-34, piki-1, plp-2, pmpl-1, pot-3, ppk-3, pqn-18, prmn-1, puf-9, R01H5.2, R01H5.t1, R03G5.6, R04A9.t1, R04D3.t2, R04D3.t3, R04E5.9, R09F10.13,
R09F10.14, R106.6, R106.8, R11.t1, R11.t2, R11.t3, R160.11, rab-14, rbg-1, rgs-6, sav-1, scd-1, sdc-2, sdn-1, sec-15, sec-16A.2, sec-22, selt-1.1, sem-5, serp-1.1, set-30, sms-2, sor-3, sox-2, spat-3,
srf-5, stau-1, suca-1, sucl-1, syd-2, sym-1, sym-4, T02E1.9, T04C10.7, T04C10.8, T07F12.10, T07F12.2, T07F12.8, T13C5.6, T13H2.9, T14F9.12, T14F9.13, T14F9.14, T14F9.t1, T19F4.6, T22B7.10, T22B7.15, T22B7.4, T24B8.22, T24D8.11,
T24D8.14, T25C12.7, T26C11.10, T26C11.t1, T27A8.8, T28B4.14, T28B4.t1, taf-11.1, taf-3, tbc-1, trap-2, tsp-21, twf-2, uggt-1, unc-115, unc-2, unc-84, utx-1, vang-1, vem-1, vha-12, vps-45, vwa-8, W01H2.11, W03G11.17,
W03G11.19, W03G11.t1, W05H9.3, W05H9.4, W06B11.7, W06B11.9, WBGene00017862, Y15E3A.13, Y15E3A.8, Y17D7C.2, Y34B4A.7, Y37A1B.332, Y37A1B.333, Y37A1B.336, Y37A1B.337, Y51F10.12, Y59E1B.5, Y59E1B.t2, Y71A12B.12, Y71A12B.26, Y71A12B.28, Y75B12B.11, Y75B12B.12, ZC13.12, ZC334.14,
zfp-3, ZK154.4, ZK377.13, ZK380.t2, ZK563.8, ZK563.t1, ZK678.t1, ZK994.7, ZK994.t2
